# Iron Overload

Organism: Rattus norvegicus
Source: Rat Genome Database disease ontology annotations
Evidence codes: IDA direct assay; IEP expression pattern; ISO sequence orthology

An excessive accumulation of iron in the body due to a greater than normal absorption of iron from the gastrointestinal tract or from parenteral injection. This may arise from idiopathic hemochromatosis, excessive iron intake, chronic alcoholism, certain types of refractory anemia, or transfusional hemosiderosis. (From Churchill's Illustrated Medical Dictionary, 1989)

Genes annotated directly (17):
- Entpd1 (ectonucleoside triphosphate diphosphohydrolase 1): IEP PMID:17119848
- Mapt (microtubule-associated protein tau): treatment, IDA PMID:27403880
- Ggt1 (gamma-glutamyltransferase 1): IEP PMID:9559866
- Gstm1 (glutathione S-transferase mu 1): susceptibility, ISO PMID:19838709
- Cp (ceruloplasmin): ISO from CTD PMID:20801540
- Fth1 (ferritin heavy chain 1): ISO from CTD PMID:11389486; ISO PMID:11389486
- Ireb2 (iron responsive element binding protein 2): IEP PMID:19943190
- Atp2a2 (ATPase sarcoplasmic/endoplasmic reticulum Ca2+ transporting 2): IDA PMID:27222135
- Bmp6 (bone morphogenetic protein 6): ISO from ClinVar PMID:25741868 | susceptibility, ISO from OMIM
- Tf (transferrin): ISO from CTD PMID:11110675
- Gstt1 (glutathione S-transferase theta 1): ISO PMID:19838709
- Slc11a2 (solute carrier family 11 member 2): ISO PMID:15459009
- Hamp (hepcidin antimicrobial peptide): IEP PMID:19524651; ISO PMID:19734422; ISO from CTD PMID:20801540
- Hfe (homeostatic iron regulator): ISO PMID:11869934; ISO PMID:14636644
- Slc40a1 (solute carrier family 40 member 1): ISO from CTD PMID:17052926
- Gpx1 (glutathione peroxidase 1): ISO PMID:16317757
- Epas1 (endothelial PAS domain protein 1): treatment, ISO PMID:24282296

Shown not to apply (1):
- Hfe : no association, ISO PMID:10895137; ISO PMID:14636644

Further genes annotated to more specific terms (16):
Myo18a, Bmp2, B2m, Alas2, Tfr2, Tnf, Hmox1, Scn2a, Stat1, Smc1a, Akr1d1, Hp, Bcs1l, Hjv, Alad, Piga

Identifier: DOID:9005725
Synonyms: BMP6-RELATED CONDITION
Parent terms: is a iron metabolism disease
Child terms with annotated genes: hemosiderosis (2); hemochromatosis (22)
